# maltose metabolic process

Organism: Candida albicans SC5314
Source: Gene Ontology annotations
Aspect: biological process
Evidence codes: IGI genetic interaction

The chemical reactions and pathways involving the disaccharide maltose (4-O-alpha-D-glucopyranosyl-D-glucopyranose), an intermediate in the catabolism of glycogen and starch.

Genes annotated directly (1):
- SUC1 (transcription factor): acts upstream of or within, IGI PMID:1729210

Further genes annotated to more specific terms (2):
CAALFM_C504940WA, MAL2

Identifier: GO:0000023
Synonyms: malt sugar metabolic process; malt sugar metabolism; maltose metabolism
Parent terms: is a disaccharide metabolic process
Child terms with annotated genes: maltose catabolic process (3)
